# AAGUUGU

Organism: Mus musculus
Source: miEAA, miRBase Seed family mature

microRNAs (1):
- mmu-miR-382-5p
